Organism: Danio rerio
Source: Gene Ontology annotations
Aspect: molecular function
Evidence codes: IBA biological aspect of ancestor; IEA electronic annotation; ISS sequence or structural similarity

Genes annotated directly (2):
- im:6906574 (im:6906574): enables, IEA
- sirt5 (sirtuin 5): enables, IEA; ISS; IBA

GO term: protein-succinyllysine desuccinylase activity
Catalysis of the reaction: N(6)-succinyl-L-lysyl-[protein] + NAD+ + H2O = 2''-O-succinyl-ADP-D-ribose + nicotinamide + L-lysyl-[protein].
Identifier: GO:0036055
Synonyms: peptidyl-succinyllysine desuccinylase activity
Parent terms: is a NAD-dependent protein lysine deacylase activity
